gga-let-7a-3p
Gallus gallus, miRDB v6.0

Method: targets predicted by MirTarget, scored from 50 to 100; a score above 80 is most likely real

Predicted targets, score 80 to 90 (219):
STIM2, EXOC6, CNOT6L, LARP1B, CTNNA1, PSMD6, INTS6, PPIF, PLCB4, ATVR1, PDAP1, EPHA2, TRAPPC8, FRMD4B, ACCS, MOSPD2, RBPJ, DPP6, EHMT1, ARHGAP12, UBQLN1, ARIH1, PDE10A, CEP44, XPO1,
AMMECR1, ZNF488, CNEP1R1, NFAT5, CASP6, SPIN1, MRPL53, CASP8AP2, SUB1, POU2F1, RHOA, BNIP2, KRT6A, EML5, GUCY1A2, KCNG3, OPN4-1, GLP2R, JPH1, RIF1, ID1, ARHGAP20, KIF3A, FBXL17, KCNK13,
SLC6A15, FGF7, TCF7L2, MAN1A2, DDX19, CEPT1, CTDP1, ZBTB43, CALD1, SGMS2, VCAM1, NCAM2, TBC1D15, KMT2C, CUL1, KRAS, ALDH1A3, PCDH9, TAB3, MTMR6, VCL, ATP13A3, KLF5, WWC1, ELAVL1,
ARFGEF2, PAN3, UNKL, SLC6A17, CDC73, CHL1, UBE2W, RFLNA, SCN3A, ACTR3, FUT9, FASTKD1, SF3B1, SYN3, GABBR2, DENND2B, ANAPC10, ZNF292, PHF20L1, SLC45A4, GRID1, NR2C2, GLRB, ELAPOR2, PPM1D,
SH3PXD2A, LSM14A, NOM1, LIN28A, MAP2, HECTD2, KPNA3, RMI1, NCOA2, CFLAR, AP3S1, SAXO6, DHX30, PLA2G7, PFKFB3, BMPR1A, SPRY1, ZNRF3, LGALSL, HOXA7, IGFBP1, HPGD, PIBF1, LOC107049174, BTAF1,
DCX, CPEB2, WTIP, MYOD1, APPL1, RMND5A, RABGAP1, SNAPC1, CPNE2, CNBP, FAM177A1, RAB39A, KLHL7, KDM6A, ARHGAP44, LOC107051715, GDAP1, MFSD14A, RIC3, FAM210A, GOLPH3, UHRF1BP1L, TRHDE, ZFAND2A, KIF5B,
CCDC186, NAB1, RUFY1, BMPER, ZFPM2, LRRC1, RBM27, SYAP1, FAM117B, COL9A3, MSANTD2, MORC4, BBX, SP4, PELI3, LRRC49, RNF24, SHROOM2, MANEA, ANXA7, KCTD15, DLL4, SLC7A11, TCF3, PPM1A,
RAB11FIP3, CDC42EP3, DACH1, ANO1, CHMP2B, OSBPL3, TBC1D4, BNIP3, LGR4, SGK3, ZNF644, ARID1B, LPGAT1, BCL10, ALG12, AP1S3, UBR1, ARL14EP, TLE4, PUM1, USP34, C17orf75, CNKSR2, MINDY3, E2F6,
LTN1, MTR, G3BP1, SERAC1, HHAT, ANGPTL5, LHX5, HMGN1, PPARA, PRPS1L1, MON2, TMEM204, FAS, ZNF326, VAT1, SRD5A1, XKR7, NONO, SALL3

Predicted targets, score 90 to 100 (194):
ACTL6A, ADAMTS5, AKAP6, ALDH5A1, ANK3, ANKS1B, AP2A2, ARHGAP45, ARID4B, ATAD5, AUTS2, B3GNT2, BDNF, BHLHE40, BMPR2, BNC1, BOC, BTBD6, C16orf52, CAND1, CCSER1, CDH1, CEP128, CERT1, CHERP,
CNOT6, CNR1, CNTN1, CNTN5, CNTNAP1, CPEB3, CPSF6, CRISPLD1, CTNNB1, CUL3, CUL4B, DCAF1, DCUN1D4, DESI2, DGKB, DLL1, DMTF1, DNAJC6, DTNBP1, DUSP6, EEA1, EIF4ENIF1, EIF4G3, ELAVL2, EMP2,
EPC1, ERBIN, ESRP2, FAM3C, FBXL3, FGD6, FGF1, FOXO1, FRS2, G2E3, GNG13, GOLGA7, GPSM2, GUCY1A3, GUCY1B3, HACD2, HECTD1, HERC2, HHIP, HNRNPD, HNRNPDL, ICK, IDS, INO80D, IRF1,
ITFG2, ITGA6, ITM2B, KCNA4, KDM2B, KIAA1217, KIF11, KLF12, KLF4, KLHL2, LEMD3, LHX9, LIN54, LIN9, LOC426615, LRP1B, LRP6, MAL2, MARCHF6, MARK1, MAST4, MBNL2, MCU, MECOM, MED13,
MFSD2A, MITF, MNX1, MOSPD1, N4BP1, N4BP2, NBEA, NCKAP1, NEDD9, NEUROG2, NIPAL1, NPY, NR4A2, NR4A3, NRP1, NRP2, OPA1, OTUD1, PAK2, PHYHIPL, PI15, PIAS1, PLCE1, PLK1, PLPP3,
PLPPR5, PPP1R14D, PPP1R21, PPP3CA, PPP4R2, PSD3, PTPRE, PTPRO, PUM2, RAB10, RAB20, RAD21, RBFOX2, REV3L, RHBDD1, RICTOR, RTN1, SBF2, SDC2, SEPHS1, SEPTIN9, SLC18A2, SLC23A2, SLC25A29, SLC35F5,
SLC6A11, SLITRK6, SNRNP40, SOCS6, SOS2, SPRY2, STARD13, SUN1, SYNGR3, SYT1, SYT14, TCERG1L, THBS4, TLE1, TMEM128, TMEM68, TMOD3, TMTC2, TNFRSF11B, TOB1, TRAK1, TRIM63, TRPM7, TSHZ3, TSPAN2,
UBA3, USP12, USP6, USP7, UTRN, VEZF1, VSTM2A, WAC, WDR60, WEE1, WNT5B, YY2, ZC3H12B, ZCCHC24, ZFX, ZFYVE21, ZMYND8, ZNF800, ZNF827

Transcript models since retired from RefSeq, score 80 or more (315):
XM_015285492, XM_004938336, XM_015281730, XM_015290666, XM_015299598, XM_015281879, XM_015278069, XM_015286383, XM_004938092, XM_015278895, XM_004947065, XM_015288009, XM_015302624, XM_015274431, XM_015283857, XM_015275682, XM_015289333, XM_015284942, XM_015285491, XM_015280344, XM_015289334, XM_015290681, XM_015278063, XM_015289319, XM_015284307,
XM_015285518, XM_015296714, XM_417506, XM_015282033, XM_015291659, XM_015286386, XM_004947063, XM_015294706, XM_015287962, XM_015284940, XM_015286614, XM_015288065, XM_015280736, XM_015281229, XM_015302626, XM_015278056, XM_015285516, XM_015282785, XM_015282028, XM_015297371, XM_015285520, XM_004940506, XM_004938482, XM_015291986, XM_015274440,
XM_015278176, XM_015289042, XM_015286616, XM_015288075, XM_015282080, XM_015290672, XM_015281230, XM_015281298, XM_015281224, XM_015278160, XM_015289328, XM_003640497, XM_015281836, XM_015286151, XM_015275474, XM_015278750, XM_004942982, XM_015289041, XM_015277711, XM_015299928, XM_015296702, XM_015278068, XM_015278755, XM_015274436, XM_015286387,
XM_015281228, XM_015281831, XM_015289684, XM_004940501, XM_015283859, XM_015281732, XM_015275593, XM_004936967, XM_004947064, XM_015278050, XM_015284964, XM_004947068, XM_015278174, XM_004938282, XM_015289318, XM_015280412, XM_015290134, XM_015274382, XM_015299669, XM_015288839, XM_015296705, XM_015292124, XM_015280248, XM_015276116, XM_003642990,
XM_004940510, XM_015276125, XM_015274401, XM_015280129, XM_015283854, XM_015294014, XM_015294519, XM_015296701, XM_015288228, XM_015286149, XM_015292959, XM_015284113, XM_015293214, XM_015287945, XM_015284687, XM_015287963, XM_015290127, XM_015282600, XM_015286162, XM_015278178, XM_015296712, XM_015286154, XM_015290667, XM_015286488, XM_015274411,
XM_015284110, XM_015289342, XM_015292584, XM_015277634, XM_015281833, XM_015284966, XM_015281731, XM_015285519, XM_015289330, XM_015278625, XM_015284689, XM_015284937, XM_015290670, XM_015284690, XM_015301090, XM_015289329, XM_015278173, XM_015279006, XM_004942427, XM_015289340, XM_015278741, XM_015285918, XM_015278175, XM_015290131, XM_015296708,
XM_015283900, XM_015280413, XM_015293232, XM_015278179, XM_015281227, XM_004938334, XM_015300112, XM_015295250, XM_015281838, XM_004947066, XM_015277635, XM_004939343, XM_015275115, XM_015294033, XM_015293216, XM_015274385, XM_015278844, XM_015278728, XM_015284967, XM_015290678, XM_015283899, XM_015285912, XM_015277530, XM_015277636, XM_004936054,
XM_004935338, XM_015284941, XM_015278762, XM_015289339, XM_015274425, XM_015281223, XM_004940505, XM_015289323, XM_015288062, XM_015290671, XM_015284938, XM_015287979, XM_015290677, XM_015281877, XM_015287364, XM_015282030, XM_015290252, XM_015281876, XM_015298708, XM_015278055, XM_003642612, XM_015279877, XM_015290668, XM_015276115, XM_015289327,
XM_015278065, XM_015286384, XM_015290364, XM_015292585, XM_004946741, XM_015277610, XM_015276539, XM_015273238, XM_015296703, XM_015290684, XM_003642083, XM_015293116, XM_015281832, XM_422162, XM_015302242, XM_015284959, XM_015290365, XM_015277608, XM_015288442, XM_015294029, XM_015284971, XM_015291396, XM_015278054, XM_015283757, XM_015290669,
XM_015286152, XM_004943504, XM_015288356, XM_015281729, XM_015274407, XM_015284308, XM_015298710, XM_015281226, XM_004942428, XM_015278058, XM_414155, XM_015276127, XM_015288072, XM_015278687, XM_015288085, XM_015278051, XM_015284965, XM_015278744, XM_015281222, XM_004942430, XM_015286508, XM_015289044, XM_416018, XM_015289332, XM_015284635,
XM_015290674, XM_015286613, XM_015290911, XM_015292586, XM_015284306, XM_015277249, XM_015280132, XM_015277523, XM_015290133, XM_015293465, XM_015286243, XM_015290132, XM_015288613, XM_015290742, XM_015292451, XM_416996, XM_004947062, XM_015299600, XM_015277834, XM_015284688, XM_015292588, XM_015288066, XM_015292961, NM_204907, XM_015289938,
XM_015284939, XM_015277606, XM_015278775, XM_015288060, XM_015289331, XM_015284710, XM_015299670, XM_015284705, XM_015298711, XM_015278177, XM_015289322, XM_004939175, XM_015279889, XM_015274396, XM_015273242, XM_004940502, XM_015281430, XM_015283860, XM_015294578, XM_004940500, XM_015292470, XM_015290673, XM_015291398, XM_015279875, XM_015292957,
XM_015284454, XM_015284111, XM_015292960, XM_015294493, XM_001233098, XM_015275234, XM_015299930, XM_015284697, XM_004935478, XM_015294520, XM_015274392, XM_015289325, XM_015285916, XM_015274443, XM_015288046
